microRNA set: GO0000712 resolution of meiotic recombination intermediates
Species: Homo sapiens
Database: miEAA, miRWalk GO mature

microRNAs (9):
- hsa-miR-1226-3p
- hsa-miR-182-5p
- hsa-miR-186-5p
- hsa-miR-192-5p
- hsa-miR-193b-3p
- hsa-miR-21-5p
- hsa-miR-26b-5p
- hsa-miR-7-5p
- hsa-miR-708-5p
